negative regulation of steroid biosynthetic process
Homo sapiens, Harmonizome dataset GO Biological Process Annotations 2023

Any process that decreases the frequency, rate or extent of the chemical reactions and pathways resulting in the formation of steroids, compounds with a 1,2,cyclopentanoperhydrophenanthrene nucleus. (Gene Ontology, GO_0010894)

Link: http://amigo.geneontology.org/amigo/term/GO_0010894
Set type: biological process
Association: gene-biological process associations from curated gene annotations
Measurement: association by literature curation

Genes (11):
- SNAI1 (snail family transcriptional repressor 1)
- NR0B1 (nuclear receptor subfamily 0 group B member 1)
- FGF19 (fibroblast growth factor 19)
- WNT4 (Wnt family member 4)
- PROX1 (prospero homeobox 1)
- DKKL1 (dickkopf like acrosomal protein 1)
- BMP5 (bone morphogenetic protein 5)
- GFI1 (growth factor independent 1 transcriptional repressor)
- SNAI2 (snail family transcriptional repressor 2)
- BMP2 (bone morphogenetic protein 2)
- NFKB1 (nuclear factor kappa B subunit 1)
